GO term: aldehyde dehydrogenase (NAD+) activity
Species: Sus scrofa
Database: Gene Ontology annotations
Description: Catalysis of the reaction: an aldehyde + H2O + NAD+ = a carboxylate + 2 H+ + NADH.
Identifier: GO:0004029
Parent terms: is a aldehyde dehydrogenase [NAD(P)+] activity
Child terms with annotated genes: retinal dehydrogenase (NAD+) activity (5); L-glutamate gamma-semialdehyde dehydrogenase (NAD+) activity (1); succinate-semialdehyde dehydrogenase (NAD+) activity (2); betaine-aldehyde dehydrogenase (NAD+) activity (1); phenylacetaldehyde dehydrogenase (NAD+) activity (1); formaldehyde dehydrogenase (NAD+) activity (2); benzaldehyde dehydrogenase (NAD+) activity (5); aminobutyraldehyde dehydrogenase (NAD+) activity (5); aminomuconate-semialdehyde dehydrogenase (NAD+) activity (1); 4-trimethylammoniobutyraldehyde dehydrogenase (NAD+) activity (1); fatty aldehyde dehydrogenase (NAD+) activity (3); 3-deoxyglucosone dehydrogenase (NAD+) activity (1); farnesal dehydrogenase (NAD+) activity (1); acetaldehyde dehydrogenase (NAD+) activity (2)
Aspect: molecular function
Evidence codes: IBA biological aspect of ancestor; IEA electronic annotation; ISS sequence or structural similarity

Genes annotated directly (10):
- ALDH2 (aldehyde dehydrogenase 2 family member): enables, IEA; ISS; IBA
- ALDH1B1 (aldehyde dehydrogenase 1 family member B1): enables, IEA; IBA
- ALDH1L1 (aldehyde dehydrogenase 1 family member L1): enables, IBA; IEA
- ALDH9A1 (aldehyde dehydrogenase 9 family member A1): enables, IEA; ISS
- ALDH3A2 (aldehyde dehydrogenase 3 family member A2): enables, IEA; IBA
- ALDH7A1 (aldehyde dehydrogenase 7 family member A1): enables, IEA
- ALDH1A3 (aldehyde dehydrogenase 1 family member A3): enables, IEA; IBA
- ALDH1A1 (aldehyde dehydrogenase 1 family member A1): enables, IEA
- ALDH3A1 (aldehyde dehydrogenase 3 family member A1): enables, IBA; IEA
- ALDH1A2 (aldehyde dehydrogenase 1 family member A2): enables, IBA; IEA

Genes annotated directly: enables, IBA (4):
- ALDH3B2 (aldehyde dehydrogenase 3 family member B2)
- ALDH3B1 (aldehyde dehydrogenase 3 family member B1)
- ALDH16A1 (aldehyde dehydrogenase 16 family member A1)
- ALDH1L2 (aldehyde dehydrogenase 1 family member L2)

Further genes annotated to more specific terms (6):
ADH4, ADH5, AKR1B1, ALDH4A1, ALDH5A1, ALDH8A1
